MP_ABNORMAL_VASCULAR_RESISTANCE
Mus musculus, MSigDB 2026.2.Mm, Mammalian Phenotype Ontology

deviation from the normal force opposing the flow of blood through a vascular bed; it is equal to the difference in blood pressure across the vascular bed divided by the cardiac output

Exact source: MP:0005532

Members (18):
Nt5e, Apoe, Calca, Nos3, Nppa, Agtr2, Kcnk6, Notch3, Ptger3, S100a1, Cyp4a14, Mas1, Pla2g4a, Bmpr2, Cybb, Stk39, Ptger4, Ptgs1
